WTAP (WT1 associated protein)
Homo sapiens, TransmiR v3, ChIP-seq

Level 1: binding at a predicted promoter (11):
hsa-mir-12136, hsa-mir-3648-1, hsa-mir-6724-4, hsa-mir-6724-2, hsa-mir-10396a, hsa-mir-10401, hsa-mir-4738, hsa-mir-3648-2, hsa-mir-6724-3, hsa-mir-6724-1, hsa-mir-10396b

Level 2: binding at a promoter supported by high-throughput data (3):
- hsa-mir-937
- hsa-mir-1914
- hsa-mir-647
